microRNA set: lung development
Species: Homo sapiens
Database: miEAA, miRPathDB GO Biological process mature

microRNAs (34):
hsa-miR-101-3p, hsa-miR-125b-5p, hsa-miR-126-3p, hsa-miR-130a-3p, hsa-miR-133a-3p, hsa-miR-133b, hsa-miR-140-5p, hsa-miR-143-3p, hsa-miR-145-5p, hsa-miR-155-5p, hsa-miR-181a-5p, hsa-miR-182-5p, hsa-miR-185-5p, hsa-miR-18a-5p, hsa-miR-190a-3p, hsa-miR-199a-5p, hsa-miR-200a-3p, hsa-miR-200b-3p, hsa-miR-200c-3p, hsa-miR-203a-3p, hsa-miR-297, hsa-miR-29b-3p, hsa-miR-378a-3p, hsa-miR-381-3p, hsa-miR-429,
hsa-miR-451a, hsa-miR-452-5p, hsa-miR-574-3p, hsa-miR-6740-5p, hsa-miR-6835-3p, hsa-miR-875-5p, hsa-miR-9-3p, hsa-miR-9-5p, hsa-miR-92a-3p
